iModulon: Zur-2 iModulon
Species: Pseudomonas aeruginosa PAO1
Database: iModulonDB, dataset precise411
Regulator: Zur or yybP-ykoY
Function: Zinc uptake
Category: Metal Homeostasis
Overlap with the known regulon: precision 33%, recall 95%
Method: independent component analysis of an RNA expression compendium
Expression variance explained: 1.00%

Member genes:
- PA0781: hypothetical protein [Inorganic ion transport and metabolism]
- PA1514: ureidoglycolate hydrolase [Nucleotide transport and metabolism]
- alc (PA1515): allantoicase [Nucleotide transport and metabolism]
- PA1517: hypothetical protein [Carbohydrate transport and metabolism]
- nrdG (PA1919): class III (anaerobic) ribonucleoside-triphosphate reductase activating protein NrdG [Post-translational modification, protein turnover,and chaperones]
- nrdD (PA1920): anaerobic ribonucleoside triphosphate reductase [Nucleotide transport and metabolism]
- PA1921: hypothetical protein [Secondary metabolites biosynthesis, transport, and catabolism]
- PA1922: TonB-dependent receptor [Inorganic ion transport and metabolism]
- PA1923: cobaltochelatase subunit CobN [Coenzyme transport and metabolism]
- PA1924: hypothetical protein [Intracellular trafficking, secretion, and vesicular transport]
- PA1925: hypothetical protein [Function unknown]
- PA1926: hypothetical protein [Post-translational modification, protein turnover,and chaperones]
- metE (PA1927): 5-methyltetrahydropteroyltriglutamate--homocysteine methyltransferase [Amino acid transport and metabolism]
- PA2038: hypothetical protein [Function unknown]
- PA2434: hypothetical protein [Function unknown]
- PA2435: cation-transporting P-type ATPase [Inorganic ion transport and metabolism]
- PA2437: hypothetical protein [Post-translational modification, protein turnover,and chaperones]
- PA2438: hypothetical protein [Post-translational modification, protein turnover,and chaperones]
- PA2439: hypothetical protein [Post-translational modification, protein turnover,and chaperones]
- PA2910: manganese efflux pump MntP [Inorganic ion transport and metabolism]
- PA2911: TonB-dependent receptor [Inorganic ion transport and metabolism]
- PA2912: ABC transporter ATP-binding protein [Coenzyme transport and metabolism]
- PA2913: hypothetical protein [Inorganic ion transport and metabolism]
- PA2914: ABC transporter permease [Inorganic ion transport and metabolism]
- PA3597: amino acid permease [Amino acid transport and metabolism]
- PA3598: hypothetical protein [Function unknown]
- PA3600: 50S ribosomal protein L36 [Translation, ribosomal structure and biogenesis]
- PA3601: 50S ribosomal protein L31 type B [Translation, ribosomal structure and biogenesis]
- PA3602: hypothetical protein [Amino acid transport and metabolism]
- PA3628: esterase [Function unknown]
- PA4062: hypothetical protein
- PA4063: hypothetical protein [Inorganic ion transport and metabolism]
- PA4064: ABC transporter ATP-binding protein [Defense mechanisms]
- PA4065: hypothetical protein [Defense mechanisms]
- PA4066: hypothetical protein [Function unknown]
- PA4169: hypothetical protein [Transcription]
- PA4170: hypothetical protein [Post-translational modification, protein turnover,and chaperones]
- PA4171: protease [Function unknown]
- PA4834: hypothetical protein [Amino acid transport and metabolism]
- PA4835: hypothetical protein [Function unknown]
- PA4836: hypothetical protein [Post-translational modification, protein turnover,and chaperones]
- PA4837: hypothetical protein [Cell wall/membrane/envelope biogenesis]
- PA4838: hypothetical protein [Function unknown]
- PA5498: adhesin [Inorganic ion transport and metabolism]
- zur (PA5499): transcriptional regulator [Inorganic ion transport and metabolism]
- znuC (PA5500): zinc transporter ZnuC [Inorganic ion transport and metabolism]
- znuB (PA5501): zinc ABC transporter permease [Inorganic ion transport and metabolism]
- PA5534: hypothetical protein [Function unknown]
- PA5535: hypothetical protein [Function unknown]
- PA5536: hypothetical protein [Signal transduction mechanisms]
- PA5537: hypothetical protein
- amiA (PA5538): N-acetylmuramoyl-L-alanine amidase [Cell wall/membrane/envelope biogenesis]
- PA5539: GTP cyclohydrolase [Function unknown]
- PA5540: hypothetical protein [Function unknown]
- pyrQ (PA5541): dihydroorotase [Nucleotide transport and metabolism]
